GO term: cargo receptor ligand activity
Species: Mus musculus
Database: Gene Ontology annotations
Description: The activity of a gene product that interacts with a cargo receptor and initiates endocytosis.
Identifier: GO:0140355
Parent terms: is a protein binding
Aspect: molecular function
Evidence codes: IDA direct assay; ISO sequence orthology

Genes annotated directly (3):
- Cblif (cobalamin binding intrinsic factor): enables, IDA (occurs in ileum; occurs in extracellular region) PMID:14321840; ISO (part of cobalamin transport); ISO
- Hpse (heparanase): enables, ISO (part of receptor-mediated endocytosis; occurs in plasma membrane; directly positively regulates cargo receptor activity) PMID:24788042
- Tcn2 (transcobalamin 2): enables, IDA (part of cobalamin transport; occurs in external side of plasma membrane) PMID:237480; ISO
